Citrus trifoliata: curated Gene Ontology annotations
Source: UniProt-GOA
Evidence codes: IDA direct assay; ISS sequence or structural similarity

auxin-activated signaling pathway (biological process, GO:0009734)
- TIR1 (F-box domain-containing protein): involved in, ISS

regulation of photoperiodism, flowering (biological process, GO:2000028)
- ELF5 (Protein EARLY FLOWERING 5): involved in, IDA PMID:21533840

nucleus (cellular component, GO:0005634)
- ELF5: located in, ISS

inositol hexakisphosphate binding (molecular function, GO:0000822)
- TIR1: enables, ISS
